# EPC1

Organism: Homo sapiens
Source: Enrichr library huMAP
Set type: proteins that physically interact with the named protein or belong to its complex
Resource: http://proteincomplexes.org/

Genes (11):
VPS72, EPC2, KAT5, MEAF6, YEATS4, EP400, MORF4L1, MBTD1, TRRAP, MORF4L2, BRD8
